Organism: Homo sapiens
Source: miEAA, GO Annotations indirect mature

microRNAs (107):
- hsa-miR-6840-3p
- hsa-miR-6825-5p
- hsa-miR-323b-3p
- hsa-miR-6852-5p
- hsa-miR-3972
- hsa-miR-195-3p
- hsa-miR-6864-3p
- hsa-miR-6832-3p
- hsa-miR-766-5p
- hsa-miR-6785-5p
- hsa-miR-548s
- hsa-miR-5699-3p
- hsa-miR-1227-3p
- hsa-miR-7-5p
- hsa-miR-6516-5p
- hsa-miR-5093
- hsa-miR-1343-5p
- hsa-miR-7977
- hsa-miR-5186
- hsa-miR-8055
- hsa-miR-4667-5p
- hsa-miR-324-5p
- hsa-miR-3127-3p
- hsa-miR-374a-3p
- hsa-miR-6851-5p
- hsa-miR-6499-3p
- hsa-miR-550a-5p
- hsa-miR-5006-5p
- hsa-miR-6763-5p
- hsa-miR-6756-3p
- hsa-miR-4768-3p
- hsa-miR-2115-3p
- hsa-miR-483-5p
- hsa-miR-652-3p
- hsa-miR-4755-3p
- hsa-miR-484
- hsa-miR-361-5p
- hsa-miR-149-3p
- hsa-miR-550b-2-5p
- hsa-miR-3672
- hsa-miR-6720-5p
- hsa-let-7b-5p
- hsa-miR-129-5p
- hsa-miR-1226-3p
- hsa-miR-4267
- hsa-miR-6849-3p
- hsa-miR-4421
- hsa-miR-1202
- hsa-miR-939-5p
- hsa-miR-3190-5p
- hsa-miR-16-2-3p
- hsa-miR-3926
- hsa-miR-4537
- hsa-miR-193b-3p
- hsa-miR-4722-5p
- hsa-miR-766-3p
- hsa-miR-4728-5p
- hsa-miR-550a-3-5p
- hsa-miR-3679-3p
- hsa-miR-6086
- hsa-miR-8089
- hsa-miR-186-5p
- hsa-miR-665
- hsa-miR-939-3p
- hsa-miR-508-5p
- hsa-miR-3689d
- hsa-miR-3150a-3p
- hsa-miR-4791
- hsa-miR-149-5p
- hsa-miR-455-3p
- hsa-miR-214-5p
- hsa-miR-765
- hsa-miR-6134
- hsa-miR-1343-3p
- hsa-miR-6512-3p
- hsa-miR-6867-3p
- hsa-miR-106b-3p
- hsa-miR-580-5p
- hsa-miR-101-5p
- hsa-miR-377-5p
- hsa-miR-615-3p
- hsa-miR-144-5p
- hsa-miR-3175
- hsa-miR-6880-5p
- hsa-miR-92a-3p
- hsa-miR-19b-3p
- hsa-miR-3145-5p
- hsa-miR-4700-5p
- hsa-miR-6732-3p
- hsa-miR-4453
- hsa-miR-6783-3p
- hsa-miR-4713-5p
- hsa-miR-6742-3p
- hsa-miR-6811-3p
- hsa-miR-7854-3p
- hsa-miR-3201
- hsa-miR-30c-5p
- hsa-miR-7106-5p
- hsa-miR-629-3p
- hsa-miR-6514-3p
- hsa-miR-6736-3p
- hsa-miR-4538
- hsa-miR-6883-5p
- hsa-miR-6783-5p
- hsa-miR-1271-3p
- hsa-miR-7847-3p
- hsa-miR-141-5p

microRNA set: homocysteine catabolic process (GO:0043418)
